Organism: Homo sapiens
Source: Harmonizome dataset Pathway Commons Protein-Protein Interactions
Set type: interacting protein
Association: protein-protein associations from low-throughput or high-throughput protein-protein interaction data
Measurement: association by data aggregation

Genes (19):
- WNT1 (Wnt family member 1)
- WNT10A (Wnt family member 10A)
- WNT10B (Wnt family member 10B)
- WNT11 (Wnt family member 11)
- WNT16 (Wnt family member 16)
- WNT2 (Wnt family member 2)
- WNT2B (Wnt family member 2B)
- WNT3 (Wnt family member 3)
- WNT3A (Wnt family member 3A)
- WNT4 (Wnt family member 4)
- WNT5A (Wnt family member 5A)
- WNT5B (Wnt family member 5B)
- WNT6 (Wnt family member 6)
- WNT7A (Wnt family member 7A)
- WNT7B (Wnt family member 7B)
- WNT8A (Wnt family member 8A)
- WNT8B (Wnt family member 8B)
- WNT9A (Wnt family member 9A)
- WNT9B (Wnt family member 9B)

Gene set: SFRP5
secreted frizzled-related protein 5. Secreted frizzled-related protein 5 (SFRP5) is a member of the SFRP family that contains a cysteine-rich domain homologous to the putative Wnt-binding site of Frizzled proteins. SFRPs act as soluble modulators of Wnt signaling. SFRP5 and SFRP1 may be involved in determining the polarity of photoreceptor cells in the retina. SFRP5 is highly expressed in the retinal pigment epithelium, and moderately expressed in the pancreas. [provided by RefSeq, Jul 2008] (NCBI Entrez Gene Database, 6425)
Link: http://www.ncbi.nlm.nih.gov/gene/6425
